Organism: Mus musculus
Source: PathWhiz, Enrichment Map gene sets
Note: members projected from human orthologs

Genes (9):
Atp4b, Gast, Hrh2, Cckbr, Sst, Atp4a, Chrm3, Ca1, Sstr4

Pathway: Omeprazole Action Pathway
Identifier: PW000316
